VDR 23849224 ChIP-Seq CD4+ Human
Homo sapiens, Enrichr library ChEA 2022

Study: PMID:23849224
Set type: target genes near binding peaks of a transcription factor in ChIP experiments
Resource: https://maayanlab.cloud/chea3/

Genes (1811):
AAAS, AAGAB, AASDH, AASDHPPT, AATF, ABCA5, ABCA7, ABCB8, ABCD2, ABCF2, ABHD5, ABI1, ABLIM1, ABT1, ACAD11, ACADS, ACADSB, ACAT1, ACBD4, ACO2, ACOX3, ACP2, ACTR10, ACTR2, ACTR3,
ACTR5, ACTR6, ACTR8, ACVR1B, ACYP2, ADAM17, ADAT2, ADCK5, ADD1, ADK, ADNP2, ADPGK, ADSL, AFF1, AFF4, AFG2A, AFG2B, AFG3L2, AFTPH, AGFG1, AHCYL1, AHSA1, AIMP1, AKAP8, AKIRIN2,
AKR1A1, ALAD, ALG10, ALG10B, ALG13, ALG5, ALKBH2, ALKBH3, ALS2, AMD1, AMDHD2, AMZ2, ANAPC1, ANAPC10, ANAPC2, ANAPC7, ANGEL2, ANKRA2, ANKRD37, ANKRD39, ANKRD46, ANKS1A, ANP32E, ANTXR2, AP1G1,
AP1S2, AP2A2, AP2B1, AP3B1, AP3M2, AP3S1, AP3S2, AP4M1, APBB3, APH1A, AQR, ARAP1, ARF4, ARHGAP15, ARHGDIA, ARID5A, ARL17A, ARL17B, ARL6IP5, ARL6IP6, ARL8B, ARMC1, ARPC2, ARPC3, ARPC4,
ARRDC2, ASAH1, ASCC3, ASNSD1, ATF1, ATF2, ATF4, ATG16L1, ATG2B, ATG4B, ATG5, ATG9A, ATL2, ATN1, ATP6V0D1, ATP6V1B2, ATP6V1C1, ATP6V1D, ATP6V1F, ATP6V1G1, ATP6V1H, ATP7A, ATP9B, ATR, ATRX,
ATXN3, AUH, AUP1, AURKAIP1, B4GALT3, B9D1, BACH2, BAG4, BBS1, BBS12, BCAS2, BCKDHB, BCL7B, BCL9, BCLAF1, BCS1L, BDH2, BECN1, BET1, BLCAP, BLZF1, BMS1, BNIP1, BNIP3L, BOLA1,
BPGM, BPNT1, BRF2, BRIX1, BRMS1L, BRPF3, BRWD3, BSCL2, BTG1, BTRC, BUD13, BUD31, BZW1, BZW2, C1GALT1, C1QBP, C8G, CAB39, CAB39L, CABIN1, CABYR, CALM2, CALM3, CALU, CAMK2D,
CAND1, CAPRIN1, CAPZA2, CASC3, CASP3, CASP6, CBLL1, CBR4, CBY1, CCDC117, CCDC124, CCDC134, CCDC138, CCDC142, CCDC25, CCDC47, CCDC66, CCDC7, CCDC77, CCDC85B, CCDC86, CCDC97, CCNA2, CCNC, CCNK,
CCNL1, CCNL2, CCNT1, CCNT2, CCPG1, CCT4, CCT6B, CCT7, CCT8, CD274, CD320, CD6, CD68, CD69, CDAN1, CDC123, CDC16, CDC27, CDC37L1, CDC42, CDC45, CDC5L, CDC73, CDCA2, CDCA3,
CDIPT, CDK10, CDK11A, CDK12, CDK13, CDK17, CDK5, CDK5RAP1, CDK5RAP2, CDK5RAP3, CDK7, CDKN2D, CDON, CDV3, CENPA, CENPL, CEP120, CEP170, CEP192, CEP290, CEP350, CEP63, CETN3, CFDP1, CHAC2,
CHAF1B, CHCHD5, CHD1L, CHD2, CHD6, CHIC2, CHMP1B, CHMP4B, CHMP5, CHMP7, CHPF2, CIRBP, CIRSR, CISD2, CKAP2, CKLF, CKS1B, CLDND1, CLEC16A, CLEC2B, CLIP4, CLK1, CLK3, CLN3, CLN5,
CLPP, CLPTM1, CLTA, CLTC, CMPK2, CNOT10, CNOT6, CNOT6L, CNPY3, CNPY4, COG2, COIL, COMMD6, COMMD7, COMTD1, COPA, COPB1, COPS2, COPS3, COPS4, COPS5, COPS7B, COQ10B, COQ2, COQ4,
COQ9, CORO7, COX16, COX5B, COX6C, COX7A2, COX7B, CPEB2, CPEB4, CPPED1, CPSF1, CRADD, CRBN, CREBL2, CRELD1, CREM, CRIP1, CRKL, CRLF3, CRY1, CSDE1, CSNK1A1, CSNK1D, CSPP1, CSRP1,
CSTF1, CSTF2T, CSTF3, CTCF, CTDSPL2, CTU2, CUEDC2, CUL7, CUL9, CUTA, CWC25, CWC27, CWF19L2, CYC1, CYCS, DAPP1, DBI, DCAF10, DCAF13, DCAF5, DCAF6, DCAF7, DCDC1, DCLRE1B, DCP1A,
DCPS, DCTPP1, DDIT3, DDRGK1, DDTL, DDX1, DDX18, DDX19A, DDX20, DDX28, DDX31, DDX41, DDX47, DDX50, DDX55, DDX60L, DEF6, DERL1, DET1, DGAT1, DGUOK, DHDDS, DHRS1, DHX36, DHX40,
DHX8, DIAPH1, DMAP1, DNAH7, DNAJA1, DNAJA3, DNAJB1, DNAJB14, DNAJB4, DNAJB9, DNAJC16, DNAJC2, DNAJC21, DNAJC25-GNG10, DNM1L, DNPEP, DNTTIP2, DOHH, DOK2, DOLK, DPH1, DPH3, DPM3, DPP8, DPY19L4,
DPYSL2, DRAP1, DRC10, DRG1, DRG2, DSTYK, DTWD1, DUSP1, DUSP11, DUSP2, DUX4, DVL2, DYNC1LI2, DYNLRB2, DYNLT1, DYRK1B, EAPP, EBAG9, ECD, ECH1, EDC4, EED, EEF1B2, EEPD1, EFCAB7,
EFR3A, EFTUD2, EIF1AD, EIF1B, EIF2A, EIF2S1, EIF2S2, EIF3B, EIF3E, EIF3F, EIF3G, EIF3H, EIF4A1, EIF4A2, EIF4B, EIF4EBP3, EIF4G2, EIF5A2, ELL, ELL3, ELP2, ELP3, EMG1, ENDOG, ENOSF1,
ENPP2, EP400, EPC1, EPM2AIP1, EPN1, EPSTI1, ERAL1, ERCC5, ERGIC2, ERMN, ERN1, ESCO1, ESYT2, ETFDH, EVI5L, EXOC7, EXOC8, EXOSC5, EXOSC9, EXT1, EYA3, FAM117B, FAM133B, FAM13A, FAM167A,
FAM168A, FAM50B, FAM53C, FAM76B, FANCD2, FANCM, FARSA, FARSB, FASTK, FASTKD2, FASTKD4, FBXL3, FBXO22, FBXO31, FBXO32, FBXO38, FBXO45, FBXO8, FBXW9, FCHO1, FECH, FEM1A, FEM1B, FGF9, FICD,
FKBP1A, FKBP7, FLCN, FLT3LG, FNBP4, FNTB, FOSB, FOXK2, FOXN2, FRG1, FRS3, FUS, FYRD1, G3BP1, GABPA, GABPB1, GABPB2, GADD45B, GALK2, GAR1, GART, GCA, GCC2, GDI1, GEMIN4,
GEMIN6, GFM1, GFOD2, GFPT1, GGNBP2, GIMAP5, GIN1, GINS4, GK, GLIPR1, GLOD4, GLT8D1, GMCL1, GNB2, GNG2, GOLGA4, GOLGA5, GOLGA7, GOLGB1, GOSR2, GPAM, GPATCH2, GPD1L, GPKOW, GPN1,
GPR108, GPR132, GPR137, GPR19, GRWD1, GSK3A, GSTO2, GTF2B, GTF2F1, GTF2F2, GTF2H3, GTF3C3, GTPBP10, HADH, HADHB, HAT1, HAUS2, HAVCR2, HAX1, HBS1L, HCFC1, HCN3, HDAC2, HEATR5B, HECA,
HELZ, HEMK1, HEMK2, HERC1, HERC5, HERPUD1, HIF1AN, HIGD2A, HIRA, HIRIP3, HLA-B, HLA-DMB, HLA-E, HM13, HMGA1, HMGB2, HMGN4, HMGXB4, HMOX2, HNRNPA1, HNRNPA1L2, HNRNPA2B1, HNRNPC, HNRNPH1, HNRNPH3,
HNRNPUL1, HOOK2, HPS5, HS1BP3, HSCB, HSD17B11, HSP90AB1, HSPA13, HSPA14, HSPA4, HSPA9, HSPE1, HSPH1, HTT, ICAM2, ICOS, IER2, IER5, IFRD2, IFT122, IFT172, IFT20, IFT56, IFT57, IGHMBP2,
IKBKB, IL21R, IL2RG, IL6R, ILK, IMMT, IMP4, IMPDH2, ING1, ING3, INO80B, INO80C, INO80D, INTS10, INTS12, INTS4, INTS5, INTS8, IPO13, IPO4, IREB2, IRF9, IRS2, ISG20, ISY1,
ITGAL, ITSN2, IVNS1ABP, IWS1, JMJD1C, JMJD4, JMJD8, JOSD1, JRK, JUN, JUND, KAT5, KBTBD4, KCTD2, KCTD5, KDM1A, KDM1B, KDM3A, KDM3B, KDM4A, KDM5C, KHK, KHNYN, KHSRP, KIAA0232,
KIAA1143, KIF13B, KIF18A, KIF1C, KIF22, KIFC1, KLC2, KLC4, KLF12, KLF3, KLHL20, KLHL28, KPNA3, KPNA5, KPNA6, KPTN, KRR1, LAMP1, LANCL1, LAP3, LAX1, LBH, LDLR, LEPROTL1, LETMD1,
LGTN, LIAS, LIMD2, LINS1, LIPT1, LMAN2, LMBRD1, LOC728392, LOC93622, LRPAP1, LRRC23, LRRC41, LRRC47, LSG1, LSM10, LSM4, LUC7L2, LUC7L3, LY9, LYRM4, LYRM7, LYSMD1, MAEA, MAGOHB, MAP1LC3B,
MAP2K1, MAP9, MAPDA, MAPK14, MAPK1IP1L, MAPKAPK5, MAPKBP1, MAT2A, MAX, MBD2, MBD5, MBTPS2, MCFD2, MCL1, MCM3, MCM4, MCM9, MCOLN1, MDC1, MDH1, MDM2, MDM4, MDP1, MEA1, MED1,
MED11, MED15, MED16, MED20, MED23, MED25, MED27, MED28, MED29, MED30, MED31, MED4, MED6, MEF2D, METAP1, METTL1, METTL13, METTL3, MEX3C, MFAP1, MFSD11, MFSD6, MGAT2, MIB2, MIPEP,
MKKS, MKRN2, MLH1, MLH3, MLLT11, MMACHC, MMADHC, MNT, MOAP1, MOGS, MORC3, MPPE1, MRFAP1L1, MRPL10, MRPL12, MRPL13, MRPL16, MRPL19, MRPL24, MRPL27, MRPL3, MRPL30, MRPL34, MRPL35, MRPL38,
MRPL40, MRPL44, MRPL48, MRPL51, MRPL52, MRPL53, MRPL54, MRPS10, MRPS11, MRPS14, MRPS18C, MRPS21, MRPS23, MRPS25, MRPS28, MRPS31, MRPS33, MRTO4, MTAP, MTDH, MTF2, MTHFS, MTIF2, MTIF3, MTMR9,
MTRF1, MTX2, MUS81, MYCBP2, MYH9, MYL12A, MYO9B, N4BP2, NAA15, NAA16, NAA35, NACA, NAF1, NAGK, NAGPA, NAP1L1, NARF, NASP, NAT10, NBR1, NCAPD2, NCAPG, NCAPG2, NCAPH2, NCKAP1,
NCKIPSD, NCLN, NCOA4, NDEL1, NDRG1, NDUFA11, NDUFA12, NDUFA13, NDUFA6, NDUFA9, NDUFAB1, NDUFAF1, NDUFB1, NDUFB3, NDUFB5, NDUFB6, NDUFB7, NDUFS7, NECAP1, NECAP2, NEDD8, NEDD9, NEK1, NEK10, NEURL4,
NFE2L1, NFKB2, NFKBIA, NFKBIE, NFX1, NFXL1, NFYC, NHLRC3, NIPBL, NKIRAS1, NKIRAS2, NLE1, NME1, NMI, NMT1, NOC3L, NOC4L, NOL10, NOL11, NOL12, NOL7, NOL8, NOLC1, NOP10, NOP14,
NOP2, NOP58, NOSIP, NOTCH2, NPC1, NPM1, NPRL2, NR1H2, NR3C2, NR4A1, NR4A2, NRAS, NRBP1, NSA2, NSL1, NSUN2, NSUN3, NSUN6, NUDCD1, NUDCD2, NUDT18, NUDT9, NUF2, NUFIP2, NUP107,
NUP133, NUP155, NUP35, NUP43, NUP54, NUP85, NVL, OCIAD2, ODC1, ORMDL3, OS9, OST4, OSTC, OTUD3, OTUD6B, OXCT1, OXNAD1, P2RY10, PABPC1, PABPC1L, PAF1, PAFAH2, PAICS, PAIP2B, PAK1IP1,
PAN3, PAPSS1, PAQR3, PARK7, PARL, PARP10, PARP11, PARP2, PARP3, PASK, PBX4, PBXIP1, PCBP2, PCCB, PCF11, PCGF1, PCID2, PCMTD1, PDCD2, PDCD6, PDE12, PDE6D, PDK3, PDLIM5, PDS5A,
PELI1, PEMT, PES1, PET117, PEX11B, PEX12, PEX26, PEX3, PEX7, PFAS, PFDN2, PFDN5, PFDN6, PFN1, PGAP2, PGAP3, PGBD4, PGK1, PGM2, PGP, PHC3, PHLPP1, PIBF1, PIGB, PIGG,
PIGM, PIGU, PIGV, PIH1D2, PIK3R2, PIM3, PINX1, PISD, PKN2, PLEK2, PLK3, PLK4, PMEPA1, PMPCB, PMS1, PMVK, PNN, PNO1, PNPLA8, PNPO, POC1B, POLD1, POLG2, POLQ, POLR1C,
POLR2A, POLR2C, POLR2E, POLR2J, POLR2J3, POLR3B, POLR3E, POLR3H, POP1, POP4, POP5, POU2F1, PPAN-P2RY11, PPARD, PPCDC, PPCS, PPIB, PPIF, PPIH, PPIL1, PPIL4, PPIL6, PPM1G, PPM1K, PPP1CB,
PPP1R10, PPP1R11, PPP1R15A, PPP1R15B, PPP1R7, PPP1R8, PPP2CA, PPP6C, PPTC7, PPWD1, PRAF2, PRCC, PRDM10, PRDM8, PREB, PRKAB2, PRKAG1, PRKCSH, PRMT3, PRMT5, PRPF18, PRPF6, PRPF8, PRPSAP1, PRR11,
PRR14, PRR19, PSD4, PSEN1, PSMA1, PSMA5, PSMA6, PSMB10, PSMB4, PSMB5, PSMB6, PSMB7, PSMC2, PSMC4, PSMC6, PSMD1, PSMD11, PSMD12, PSMD13, PSMD5, PSMD6, PSMD8, PSMD9, PSME3, PSMG1,
PSMG2, PSPC1, PTCD3, PTDSS1, PTEN, PTGER4, PTMA, PTPN22, PTPN4, PUS7L, PYGO2, R3HDM1, RAB18, RAB1A, RAB1B, RAB6A, RAB8A, RABEP1, RABEPK, RABGEF1, RABGGTB, RABL2B, RABL3, RAC2, RACGAP1,
RAD1, RAD17, RAD23A, RAD51, RAD51AP1, RAD51C, RAD54L, RAD9B, RAF1, RALBP1, RALGAPA1, RANBP1, RANBP2, RANBP6, RANBP9, RANGAP1, RAPGEF6, RB1CC1, RBL1, RBL2, RBM12B, RBM15B, RBM22, RBM25, RBM27,
RBM28, RBM34, RBM39, RBM4, RBM42, RBM45, RBM6, RBM8A, RBMX, RBX1, REL, RELL1, RELT, RFC2, RFFL, RFT1, RFX3, RFXANK, RGL1, RGL2, RGPD5, RGPD8, RGS14, RIBC1, RIF1,
RINT1, RLF, RLIM, RMI1, RMND5A, RNASEH1, RNASEK, RNF10, RNF123, RNF125, RNF138, RNF139, RNF216, RNF38, RNF41, RNF6, RNF7, RNPS1, RP2, RPF1, RPIA, RPL10, RPL10A, RPL13, RPL13A,
RPL19, RPL22L1, RPL23, RPL23A, RPL24, RPL26, RPL26L1, RPL27, RPL29, RPL3, RPL31, RPL32, RPL35A, RPL36, RPL36AL, RPL37, RPL37A, RPL38, RPL39L, RPL41, RPL5, RPL7A, RPL7L1, RPLP0, RPLP2,
RPP14, RPP40, RPRD2, RPS11, RPS14, RPS15, RPS19, RPS19BP1, RPS20, RPS21, RPS23, RPS26, RPS27, RPS27A, RPS3A, RPS5, RPS6, RPS6KA5, RPS6KB2, RPS7, RPS9, RPUSD2, RRAGA, RRM2B, RRP15,
RRP8, RRS1, RSAD1, RSBN1, RSF1, RSL24D1, RSRC1, RTEL1, RTN3, RTTN, RUFY3, RUNX3, RUVBL1, RUVBL2, RWDD1, RWDD3, RXRB, S100A13, S100PBP, SACM1L, SAMM50, SAR1B, SARNP, SART1, SCAMP1,
SCAMP2, SCAND1, SCFD1, SCLY, SCML4, SCP2, SCYL3, SDCBP, SDF2, SEC13, SEC22B, SEC22C, SEC23IP, SEC31A, SEC61B, SECISBP2L, SEL1L, SEMA4B, SENP2, SERBP1, SERINC3, SERP1, SERTAD1, SERTAD2, SETD7,
SF3A1, SF3A3, SF3B3, SF3B5, SFI1, SFPQ, SFT2D3, SFXN3, SH2B1, SH2B3, SH2D2A, SH3BP5L, SH3GLB1, SHF, SIKE1, SIRT1, SIRT2, SIRT4, SIRT5, SIRT6, SLAIN2, SLC10A7, SLC20A1, SLC25A16, SLC25A17,
SLC25A3, SLC25A32, SLC25A39, SLC25A40, SLC25A44, SLC25A45, SLC25A46, SLC2A3, SLC30A5, SLC33A1, SLC33A2, SLC35A5, SLC35B2, SLC35F5, SLC35H1, SLC38A2, SLC39A10, SLC39A13, SLC39A3, SLC39A8, SLC39A9, SLC3A2, SLC7A6, SLC7A6OS, SLFN11,
SLTM, SMARCA2, SMARCA5, SMARCAD1, SMARCC1, SMARCD2, SMC2, SMCHD1, SMNDC1, SMPD1, SNAPC2, SNAPC5, SNRNP27, SNRNP35, SNRNP70, SNRPB, SNRPB2, SNRPD1, SNRPD3, SNRPE, SNRPF, SNRPG, SNUPN, SNX1, SNX11,
SNX12, SNX14, SNX18, SNX5, SNX8, SP110, SP2, SPAG1, SPAG16, SPAG4, SPAG5, SPAG7, SPATA2, SPATA24, SPCS3, SPG11, SPHK2, SPOP, SPRYD4, SPTLC1, SPTY2D1, SRD5A3, SREBF1, SREBF2, SRP72,
SRP9, SRRD, SRRM1, SRRM2, SSB, SSBP1, SSU72, ST13, STAG3, STAM, STAM2, STAMBP, STAP1, STARD7, STAT1, STAT6, STIM2, STK11, STOML1, STOML2, STRADA, STX16, STXBP3, STXBP4, SUB1,
SUCLG1, SUDS3, SUFU, SUGT1, SUMF2, SUMO1, SUPT3H, SUPT4H1, SUPT5H, SUPV3L1, SYAP1, SYCE2, SYF2, SYMPK, SYS1, SYT11, SYTL3, TACC3, TACO1, TAF11, TAF15, TAF2, TAF9, TAP1, TAPBP,
TARBP2, TARS2, TBC1D17, TBC1D19, TBC1D20, TBC1D25, TBC1D3, TBCB, TBCC, TBL2, TBL3, TBP, TBPL1, TCERG1, TCP1, TCP11L2, TCTN3, TDP1, TECPR2, TET2, TFPT, TFRC, TGOLN2, THAP2, THAP7,
THAP8, THAP9, THNSL1, THOC1, THOC3, THUMPD1, THYN1, TIA1, TIGD1, TIGD4, TIMM10, TIMM17A, TIMM17B, TIMM22, TIMM9, TINF2, TIPARP, TIPIN, TLE3, TLE4, TLR6, TM2D1, TM2D3, TM7SF3, TM9SF1,
TMBIM1, TMBIM6, TMCO1, TMED1, TMED10, TMED5, TMED7, TMEM101, TMEM102, TMEM106B, TMEM106C, TMEM116, TMEM128, TMEM131, TMEM134, TMEM140, TMEM14B, TMEM150A, TMEM156, TMEM167B, TMEM168, TMEM169, TMEM170A, TMEM175, TMEM18,
TMEM184C, TMEM192, TMEM208, TMEM222, TMEM223, TMEM39A, TMEM41A, TMEM67, TMEM68, TMEM69, TMEM71, TMPO, TMUB2, TMX1, TMX2, TMX3, TNFRSF10A, TNFSF10, TNFSF8, TNIP2, TNPO2, TNPO3, TNRC6B, TOB2, TOLLIP,
TOMM20, TOMM6, TOP3B, TOPBP1, TOR2A, TOX, TOX4, TP53, TP53BP1, TPR, TPRKB, TRAM1, TRAPPC4, TRDMT1, TRIAP1, TRIM38, TRIM39, TRIM4, TRIM41, TRIM52, TRIP11, TRIP13, TRIP4, TRMT1, TRMT11,
TRMT61B, TRNAU1AP, TRNT1, TRPC4AP, TRPM7, TRPV2, TRUB1, TRUB2, TSC1, TSEN34, TSFM, TSHZ1, TSLIG1, TSLIG3B, TSLIG3C, TSN, TSNAX, TSPYL1, TSPYL2, TSPYL4, TTC14, TTC32, TTC33, TTC4, TTC5,
TTLL4, TUBA1A, TUBD1, TUFM, TUT1, TXN2, TXNDC11, TYW2, TYW3, U2AF2, UBA52, UBAC2, UBB, UBC, UBE2A, UBE2D4, UBE2G1, UBE2J2, UBE2L3, UBE2W, UBE2Z, UBE3B, UBL7, UBQLN1, UBR2,
UBR7, UBXN2B, UBXN4, UBXN8, UCHL5, ULK4, UNC45A, UPF2, UQCRC2, UQCRQ, URM1, USE1, USO1, USP1, USP19, USP21, USP30, USP36, USP42, USPL1, UTP23, UTP3, VAMP1, VAMP4, VAPA,
VCPIP1, VDAC2, VIM, VMA22, VPS11, VPS13A, VPS13B, VPS13C, VPS13D, VPS25, VPS29, VPS37B, VPS4A, VPS4B, VPS52, VPS72, VRK2, VTA1, VTI1B, WAC, WARS2, WASF2, WBP1, WDFY2, WDR1,
WDR24, WDR33, WDR36, WDR4, WDR43, WDR48, WDR53, WDR54, WDR55, WDR7, WDR73, WDR75, WDR81, WSB1, WTAP, WWOX, WWP1, XAB2, XKR9, XPNPEP3, XRCC1, XRN1, YIPF4, YLPM1, YME1L1,
YPEL5, YTHDC1, YTHDF2, YTHDF3, YWHAE, YY1, ZBBX, ZBED11, ZBED5, ZBED8L, ZBTB25, ZBTB35, ZBTB40, ZBTB49, ZC3H10, ZC3H11A, ZC3H13, ZC3H3, ZC3H6, ZC3H8, ZCCHC4, ZCCHC9, ZCWPW1, ZER1, ZFAND2B,
ZFAT, ZFPL1, ZKSCAN1, ZKSCAN4, ZKSCAN5, ZMAT5, ZMPSTE24, ZMYM6, ZMYND8, ZNF134, ZNF141, ZNF143, ZNF148, ZNF184, ZNF207, ZNF219, ZNF227, ZNF24, ZNF251, ZNF26, ZNF260, ZNF263, ZNF3, ZNF335, ZNF345,
ZNF350, ZNF354A, ZNF394, ZNF397, ZNF408, ZNF414, ZNF419, ZNF426, ZNF43, ZNF451, ZNF460, ZNF461, ZNF473, ZNF484, ZNF490, ZNF517, ZNF518B, ZNF527, ZNF546, ZNF548, ZNF552, ZNF554, ZNF555, ZNF568, ZNF569,
ZNF576, ZNF585B, ZNF586, ZNF594, ZNF596, ZNF598, ZNF614, ZNF616, ZNF644, ZNF646, ZNF664, ZNF675, ZNF687, ZNF689, ZNF7, ZNF718, ZNF721, ZNF75A, ZNF763, ZNF770, ZNF773, ZNF784, ZNF789, ZNF791, ZNF793,
ZNF805, ZNF827, ZNF837, ZNF839, ZNF846, ZNHIT2, ZNHIT3, ZRANB2, ZSCAN12, ZSCAN16, ZWILCH
